Set: osteopoikilosis
Species: Homo sapiens
Database: Harmonizome dataset DISEASES Text-mining Gene-Disease Association Evidence Scores
Description: An osteosclerosis that results_in numerous bone islands located_in skeleton. (Human Disease Ontology, DOID_11991)
Set type: disease
Association: gene-disease associations from automated text-mining of biomedical literature
Measurement: association by text-mining

Genes (14):
LEMD3 FAM3C MRO HMGA2 ELN IRAK3 EXT1 KITLG SMAD3 SMAD2 IGF2 TGFB1 NF1 SYP
